microRNA set: NF-kappaB complex (GO:0071159)
Species: Homo sapiens
Database: miEAA, GO Annotations indirect mature

microRNAs (214):
hsa-let-7a-2-3p, hsa-let-7c-3p, hsa-let-7g-3p, hsa-miR-101-3p, hsa-miR-103a-3p, hsa-miR-106b-3p, hsa-miR-107, hsa-miR-122-5p, hsa-miR-1224-3p, hsa-miR-1225-5p, hsa-miR-1227-3p, hsa-miR-1229-5p, hsa-miR-1236-3p, hsa-miR-124-3p, hsa-miR-1250-3p, hsa-miR-1257, hsa-miR-1260a, hsa-miR-1260b, hsa-miR-1261, hsa-miR-1264, hsa-miR-1273h-3p, hsa-miR-1295b-5p, hsa-miR-1303, hsa-miR-1304-3p, hsa-miR-135a-3p,
hsa-miR-136-3p, hsa-miR-145-5p, hsa-miR-146b-3p, hsa-miR-1470, hsa-miR-150-5p, hsa-miR-15a-5p, hsa-miR-15b-5p, hsa-miR-16-5p, hsa-miR-182-5p, hsa-miR-186-5p, hsa-miR-188-5p, hsa-miR-1912-3p, hsa-miR-193b-3p, hsa-miR-195-5p, hsa-miR-196b-3p, hsa-miR-202-5p, hsa-miR-2054, hsa-miR-2116-3p, hsa-miR-215-3p, hsa-miR-2467-3p, hsa-miR-25-3p, hsa-miR-26b-5p, hsa-miR-29a-3p, hsa-miR-29b-3p, hsa-miR-29c-3p,
hsa-miR-300, hsa-miR-302b-5p, hsa-miR-3064-3p, hsa-miR-3065-3p, hsa-miR-30c-5p, hsa-miR-30e-3p, hsa-miR-30e-5p, hsa-miR-3121-3p, hsa-miR-3121-5p, hsa-miR-3125, hsa-miR-3130-5p, hsa-miR-3134, hsa-miR-3135b, hsa-miR-3154, hsa-miR-3160-3p, hsa-miR-3161, hsa-miR-3162-3p, hsa-miR-3163, hsa-miR-3173-5p, hsa-miR-32-5p, hsa-miR-320a-3p, hsa-miR-324-3p, hsa-miR-324-5p, hsa-miR-329-5p, hsa-miR-331-3p,
hsa-miR-331-5p, hsa-miR-337-3p, hsa-miR-34c-3p, hsa-miR-3611, hsa-miR-363-3p, hsa-miR-3650, hsa-miR-3652, hsa-miR-365a-3p, hsa-miR-365b-3p, hsa-miR-3664-5p, hsa-miR-367-3p, hsa-miR-3678-3p, hsa-miR-3680-3p, hsa-miR-3686, hsa-miR-3688-3p, hsa-miR-3689d, hsa-miR-371b-3p, hsa-miR-373-3p, hsa-miR-380-3p, hsa-miR-381-3p, hsa-miR-382-3p, hsa-miR-3916, hsa-miR-3919, hsa-miR-3927-5p, hsa-miR-424-5p,
hsa-miR-4261, hsa-miR-4282, hsa-miR-4286, hsa-miR-4289, hsa-miR-4300, hsa-miR-4326, hsa-miR-4430, hsa-miR-4433a-5p, hsa-miR-4436a, hsa-miR-4446-5p, hsa-miR-4477a, hsa-miR-4482-5p, hsa-miR-450b-5p, hsa-miR-4524a-3p, hsa-miR-4524a-5p, hsa-miR-4524b-3p, hsa-miR-4524b-5p, hsa-miR-4534, hsa-miR-4540, hsa-miR-455-5p, hsa-miR-4639-3p, hsa-miR-4667-3p, hsa-miR-4678, hsa-miR-4695-3p, hsa-miR-4709-5p,
hsa-miR-4711-3p, hsa-miR-4713-5p, hsa-miR-4716-5p, hsa-miR-4729, hsa-miR-4742-3p, hsa-miR-4746-3p, hsa-miR-4778-5p, hsa-miR-4797-5p, hsa-miR-4802-3p, hsa-miR-493-5p, hsa-miR-497-5p, hsa-miR-5000-3p, hsa-miR-500a-5p, hsa-miR-500b-3p, hsa-miR-501-5p, hsa-miR-503-3p, hsa-miR-503-5p, hsa-miR-504-3p, hsa-miR-507, hsa-miR-511-5p, hsa-miR-518a-5p, hsa-miR-520d-5p, hsa-miR-524-5p, hsa-miR-527, hsa-miR-532-3p,
hsa-miR-548aw, hsa-miR-548az-5p, hsa-miR-548c-3p, hsa-miR-548m, hsa-miR-548n, hsa-miR-548t-5p, hsa-miR-557, hsa-miR-5584-5p, hsa-miR-5588-3p, hsa-miR-5591-5p, hsa-miR-582-5p, hsa-miR-590-3p, hsa-miR-591, hsa-miR-592, hsa-miR-593-3p, hsa-miR-599, hsa-miR-6077, hsa-miR-615-3p, hsa-miR-642b-5p, hsa-miR-646, hsa-miR-6509-5p, hsa-miR-6512-3p, hsa-miR-6516-5p, hsa-miR-656-3p, hsa-miR-6720-5p,
hsa-miR-6726-5p, hsa-miR-6750-5p, hsa-miR-6758-5p, hsa-miR-6770-5p, hsa-miR-6773-3p, hsa-miR-6787-3p, hsa-miR-6794-3p, hsa-miR-6799-3p, hsa-miR-6817-3p, hsa-miR-6822-5p, hsa-miR-6830-3p, hsa-miR-6838-3p, hsa-miR-6838-5p, hsa-miR-6844, hsa-miR-6849-3p, hsa-miR-6856-5p, hsa-miR-6859-5p, hsa-miR-6866-3p, hsa-miR-6866-5p, hsa-miR-6873-3p, hsa-miR-6879-3p, hsa-miR-6883-3p, hsa-miR-6887-3p, hsa-miR-6895-3p, hsa-miR-7-5p,
hsa-miR-7110-3p, hsa-miR-7515, hsa-miR-767-5p, hsa-miR-7976, hsa-miR-7977, hsa-miR-8082, hsa-miR-874-3p, hsa-miR-877-5p, hsa-miR-920, hsa-miR-92a-3p, hsa-miR-92b-3p, hsa-miR-95-5p, hsa-miR-96-5p, hsa-miR-98-5p
